Organism: Rattus norvegicus
Source: Rat Genome Database disease ontology annotations
Evidence codes: ISO sequence orthology

Genes annotated directly (2):
- Fgfr2 (fibroblast growth factor receptor 2): ISO from OMIM; ISO from ClinVar PMID:10067911; ISO PMID:22387015
- Lama5 (laminin subunit alpha 5): ISO from ClinVar PMID:25741868

Disease: bent bone dysplasia syndrome 1
A bone remodeling disease characterized by poor mineralization of the calvarium, craniosynostosis, dysmorphic facial features, prenatal teeth, hypoplastic pubis and clavicles, osteopenia, and bent long bones that has material basis in heterozygous mutation in the FGFR2 gene on chromosome 10q26.
Identifier: DOID:0060992
Synonyms: BBDS1; FGFR2-related bent bone dysplasia; perinatal lethal bent bone dysplasia
Parent terms: is a autosomal dominant disease; is a Bent Bone Dysplasia Syndrome
